# metal resistance: decreased (mercury dichloride)

Organism: Saccharomyces cerevisiae S288C
Source: Saccharomyces Genome Database phenotype annotations

Genes whose perturbation gives this phenotype (1):
- YAP1 (DNA-binding transcription factor YAP1): null, classical genetics PMID:11816031

Parent terms: is a metal resistance: decreased
